Organism: Homo sapiens
Source: DisGeNET, all sources
Class: Disease or Syndrome

Score 0.3 or more (2):
- CBS (cystathionine beta-synthase)
- MTRR (5-methyltetrahydrofolate-homocysteine methyltransferase reductase)

Score 0.1 to 0.3 (2):
- PKHD1 (PKHD1 ciliary IPT domain containing fibrocystin/polyductin)
- LOC102724560 (cystathionine beta-synthase like)

Score below 0.1, mostly text-mined (23):
- MTHFR (methylenetetrahydrofolate reductase)
- F5 (coagulation factor V)
- AHCY (adenosylhomocysteinase)
- ALAS2 (5'-aminolevulinate synthase 2)
- APOE (apolipoprotein E)
- BCHE (butyrylcholinesterase)
- CAT (catalase)
- CST3 (cystatin C)
- CTH (cystathionine gamma-lyase)
- DECR1 (2,4-dienoyl-CoA reductase 1)
- EPOR (erythropoietin receptor)
- F2 (coagulation factor II, thrombin)
- IL6 (interleukin 6)
- MAT1A (methionine adenosyltransferase 1A)
- NBN (nibrin)
- NME1 (NME/NM23 nucleoside diphosphate kinase 1)
- PGF (placental growth factor)
- PON1 (paraoxonase 1)
- SLC2A1 (solute carrier family 2 member 1)
- THBD (thrombomodulin)
- TYR (tyrosinase)
- PEMT (phosphatidylethanolamine N-methyltransferase)
- HAMP (hepcidin antimicrobial peptide)

Disease: Cystathionine beta-Synthase Deficiency Disease
UMLS: C0751202
